Pathway: lactose biosynthetic pathway
Species: Rattus norvegicus
Database: Rat Genome Database Pathway Ontology annotations
Description: Those reactions involved in the synthesis of lactose, the major sugar in milk.
Identifier: PW:0002072
Parent terms: is a lactose metabolic pathway
Evidence codes: ISO sequence orthology

Genes annotated directly: ISO from SMPDB (9):
Nme2 G6pc1 B4galt1 Lalba Galt Cmpk1 Slc2a1 Ugp2 Cant1
